Organism: Homo sapiens
Source: Enrichr library Orphanet Augmented 2021
Set type: genes associated with a disease
Resource: http://www.orphadata.org/

Genes (101):
- ABLIM3 (actin binding LIM protein family member 3)
- ACAA1 (acetyl-CoA acyltransferase 1)
- ADH1A (alcohol dehydrogenase 1A (class I), alpha polypeptide)
- ADH1C (alcohol dehydrogenase 1C (class I), gamma polypeptide)
- ADHFE1 (alcohol dehydrogenase iron containing 1)
- AKR1C4 (aldo-keto reductase family 1 member C4)
- ALB (albumin)
- ALDH1A1 (aldehyde dehydrogenase 1 family member A1)
- ALDH2 (aldehyde dehydrogenase 2 family member)
- ALDOB (aldolase, fructose-bisphosphate B)
- AMY2B (amylase alpha 2B)
- ANKDD1B (ankyrin repeat and death domain containing 1B)
- AQP7 (aquaporin 7)
- C1orf87 (chromosome 1 open reading frame 87)
- C1QA (complement C1q A chain)
- C1QB (complement C1q B chain)
- C4A (complement C4A (Chido/Rodgers blood group))
- C4B (complement C4B (Chido/Rodgers blood group))
- C6 (complement C6)
- C8A (complement C8 alpha chain)
- CABP5 (calcium binding protein 5)
- CALCOCO1 (calcium binding and coiled-coil domain 1)
- CAPN3 (calpain 3)
- CAVIN2 (caveolae associated protein 2)
- CCDC146 (coiled-coil domain containing 146)
- CDC14B (cell division cycle 14B)
- CHADL (chondroadherin like)
- CLMN (calmin)
- CLU (clusterin)
- CMTM5 (CKLF like MARVEL transmembrane domain containing 5)
- CP (ceruloplasmin)
- CRYL1 (crystallin lambda 1)
- CST3 (cystatin C)
- CYP27A1 (cytochrome P450 family 27 subfamily A member 1)
- CYP2A6 (cytochrome P450 family 2 subfamily A member 6)
- CYP2C8 (cytochrome P450 family 2 subfamily C member 8)
- CYP4F12 (cytochrome P450 family 4 subfamily F member 12)
- DHRS3 (dehydrogenase/reductase 3)
- DMTN (dematin actin binding protein)
- ENKUR (enkurin, TRPC channel interacting protein)
- EPHX2 (epoxide hydrolase 2)
- F11 (coagulation factor XI)
- FAM81B (family with sequence similarity 81 member B)
- FAXDC2 (fatty acid hydroxylase domain containing 2)
- FMO5 (flavin containing dimethylaniline monoxygenase 5)
- FXYD1 (FXYD domain containing ion transport regulator 1)
- GGTA1P
- GJB1 (gap junction protein beta 1)
- GSAP (gamma-secretase activating protein)
- GSN (gelsolin)
- GSTA1 (glutathione S-transferase alpha 1)
- GSTA2 (glutathione S-transferase alpha 2)
- GSTA6P (glutathione S-transferase alpha 6, pseudogene)
- GYS2 (glycogen synthase 2)
- HGD (homogentisate 1,2-dioxygenase)
- HPX (hemopexin)
- HSD17B3 (hydroxysteroid 17-beta dehydrogenase 3)
- ITM2B (integral membrane protein 2B)
- KLKB1 (kallikrein B1)
- LCN2 (lipocalin 2)
- LIPC (lipase C, hepatic type)
- MAOB (monoamine oxidase B)
- MTFR1L (mitochondrial fission regulator 1 like)
- MTSS1 (MTSS I-BAR domain containing 1)
- MUC20 (mucin 20, cell surface associated)
- MYOM1 (myomesin 1)
- NAT8 (N-acetyltransferase 8 (putative))
- NAT8B (N-acetyltransferase 8B (putative, gene/pseudogene))
- NDRG2 (NDRG family member 2)
- OIT3 (oncoprotein induced transcript 3)
- P2RY12 (purinergic receptor P2Y12)
- PDK4 (pyruvate dehydrogenase kinase 4)
- PDZK1IP1 (PDZK1 interacting protein 1)
- RAMP3 (receptor activity modifying protein 3)
- SAA4 (serum amyloid A4, constitutive)
- SAT1 (spermidine/spermine N1-acetyltransferase 1)
- SCGB1C1 (secretoglobin family 1C member 1)
- SCGB1C2 (secretoglobin family 1C member 2)
- SEC16B (SEC16 homolog B, endoplasmic reticulum export factor)
- SEPTIN4 (septin 4)
- SERPINA1 (serpin family A member 1)
- SERPINA3 (serpin family A member 3)
- SERPINF2 (serpin family F member 2)
- SERPING1 (serpin family G member 1)
- SGK2 (serum/glucocorticoid regulated kinase 2)
- SH3BGRL2 (SH3 domain binding glutamate rich protein like 2)
- SLC28A1 (solute carrier family 28 member 1)
- SLC35D2 (solute carrier family 35 member D2)
- SLC40A1 (solute carrier family 40 member 1)
- SLC5A9 (solute carrier family 5 member 9)
- SLC6A13 (solute carrier family 6 member 13)
- SPX (spexin hormone)
- TF (transferrin)
- TMEM176A (transmembrane protein 176A)
- TMEM176B (transmembrane protein 176B)
- TPPP3 (tubulin polymerization promoting protein family member 3)
- VSIG2 (V-set and immunoglobulin domain containing 2)
- VWA3A (von Willebrand factor A domain containing 3A)
- VWF (von Willebrand factor)
- WBP2 (WW domain binding protein 2)
- ZMYND12 (zinc finger MYND-type containing 12)

Gene set: 46,XY disorder of sex development due to 17-beta-hydroxysteroid dehydrogenase 3 deficiency ORPHA:752
